Organism: Homo sapiens
Source: Enrichr library PPI Hub Proteins
Set type: proteins that physically interact with the named protein or belong to its complex
Resource: http://amp.pharm.mssm.edu/X2K

Genes (132):
- ALAS1 (5'-aminolevulinate synthase 1)
- ALLA
- AROC
- ATG2A (autophagy related 2A)
- BEX3 (brain expressed X-linked 3)
- BIN2 (bridging integrator 2)
- BNIP3L (BCL2 interacting protein 3 like)
- C4A (complement C4A (Chido/Rodgers blood group))
- CAP1 (cyclase associated actin cytoskeleton regulatory protein 1)
- CBPA
- CCMB
- CDC73 (cell division cycle 73)
- CEP135 (centrosomal protein 135)
- CHRD (chordin)
- CLPS (colipase)
- CLPX (caseinolytic mitochondrial matrix peptidase chaperone subunit X)
- COL4A1 (collagen type IV alpha 1 chain)
- COPS6 (COP9 signalosome subunit 6)
- DCTN2 (dynactin subunit 2)
- DMTF1 (cyclin D binding myb like transcription factor 1)
- DNAJB6 (DnaJ heat shock protein family (Hsp40) member B6)
- DNAK
- DUT (deoxyuridine triphosphatase)
- EEF1A1 (eukaryotic translation elongation factor 1 alpha 1)
- ENO
- ETS2 (ETS proto-oncogene 2, transcription factor)
- EVGS
- FAM53B (family with sequence similarity 53 member B)
- FARP1 (FERM, ARH/RhoGEF and pleckstrin domain protein 1)
- FXSA
- GAPA
- GARK
- GFCB
- GLCB
- GLYQS
- GROL
- GRPEL1 (GrpE like 1, mitochondrial)
- H1-10 (H1.10 linker histone)
- HGS (hepatocyte growth factor-regulated tyrosine kinase substrate)
- HRCA
- HSCB (HscB mitochondrial iron-sulfur cluster cochaperone)
- IBPA
- INFB
- INTB
- JAKMIP1 (janus kinase and microtubule interacting protein 1)
- KLRC3 (killer cell lectin like receptor C3)
- LACZ
- LAST
- LYSU
- MAN2B1 (mannosidase alpha class 2B member 1)
- MDFI (MyoD family inhibitor)
- MGA (MAX dimerization protein MGA)
- MREB
- MSBB
- MSCM
- MVP (major vault protein)
- NCOA1 (nuclear receptor coactivator 1)
- NOX
- OSBPL10 (oxysterol binding protein like 10)
- PBPC
- PHOB
- PIK3AP1 (phosphoinositide-3-kinase adaptor protein 1)
- PLG (plasminogen)
- POT1 (protection of telomeres 1)
- PRDM1 (PR/SET domain 1)
- PRKG1 (protein kinase cGMP-dependent 1)
- PTSN
- PTSP
- PUTA
- QUEF
- RFAP
- RFAY
- RHOA (ras homolog family member A)
- RLMN
- RNZ
- RPLB
- RPLC
- RPLJ
- RPLM
- RPLU
- RPLV
- RPMC
- RPOC
- RPOH
- RPSA (ribosomal protein SA)
- RPSB
- RPSG
- RPSH
- RPSJ
- RPSN
- RUVB
- SAPC
- SBP
- SDHA (succinate dehydrogenase complex flavoprotein subunit A)
- SLTM (SAFB like transcription modulator)
- SMAD9 (SMAD family member 9)
- SMARCE1 (SWI/SNF related BAF chromatin remodeling complex subunit E1)
- SQSTM1 (sequestosome 1)
- SRRM2 (serine/arginine repetitive matrix 2)
- SSPB
- STAB2 (stabilin 2)
- STAM2 (signal transducing adaptor molecule 2)
- TES (testin LIM domain protein)
- THEMIS (thymocyte selection associated)
- THIG
- TLE5 (TLE family member 5, transcriptional modulator)
- TRMT10C (tRNA methyltransferase 10C, mitochondrial RNase P subunit)
- TRPC1 (transient receptor potential cation channel subfamily C member 1)
- TRPS1 (transcriptional repressor GATA binding 1)
- TSPAN13 (tetraspanin 13)
- TTC3 (tetratricopeptide repeat domain 3)
- TTF2 (transcription termination factor 2)
- TUFA
- TXNDC11 (thioredoxin domain containing 11)
- TXNIP (thioredoxin interacting protein)
- UCHL3 (ubiquitin C-terminal hydrolase L3)
- UIDC
- ULAF
- USP30 (ubiquitin specific peptidase 30)
- UVRAG (UV radiation resistance associated)
- VMA22 (vacuolar ATPase assembly factor VMA22)
- VWF (von Willebrand factor)
- YAGW
- YDDH
- YDEP
- YFAL
- YGAU
- YHFT
- YIBD
- YJBH
- YKGF
- ZNTA

Gene set: CLPB
